Compound: PD180994
Species: Homo sapiens
Database: Probes & Drugs

Targets (7):
- CYP11B1 (cytochrome P450 family 11 subfamily B member 1): cellular pActivity 5.82
- CYP11B2 (cytochrome P450 family 11 subfamily B member 2): cellular pActivity 7.89
- CYP1A2 (cytochrome P450 family 1 subfamily A member 2): biochemical pActivity 5.85
- CYP2C19 (cytochrome P450 family 2 subfamily C member 19): biochemical pActivity 4.34
- CYP2C9 (cytochrome P450 family 2 subfamily C member 9): biochemical pActivity 4.31
- CYP2D6 (cytochrome P450 family 2 subfamily D member 6 (gene/pseudogene)): biochemical pActivity 4.96
- CYP3A4 (cytochrome P450 family 3 subfamily A member 4): biochemical pActivity 4.68
